Relations of Homo sapiens PFKP in curated interaction databases, through Pathway Commons

PFKP interacts with AATK (IntAct/BioGRID) [PMID 35384245]; ACD (IntAct/BioGRID) [PMID 21044950]; ACE2 (BioGRID) [PMID 34709727]; AGO2 (IntAct/BioGRID) [PMID 21988832]; AGR2 (BioGRID) [PMID 30575818]; AHCYL1 (BioGRID) [PMID 35831314]; AKT1 (BioGRID) [PMID 29038421]; AKT2 (BioGRID) [PMID 29038421]; AKT3 (BioGRID) [PMID 29038421]; ALDH16A1 (BioGRID) [PMID 26344197]; ALK (IntAct/BioGRID) [PMID 35384245]; ANG (IntAct) [PMID 28777577]; ANPEP (BioGRID) [PMID 34709727]; ARAF (BioGRID) [PMID 29777862]; ARF6 (IntAct) [PMID 17353931]; ARFIP1 (BioGRID) [PMID 26344197]; ARHGAP1 (BioGRID) [PMID 26344197]; ARHGAP24 (BioGRID) [PMID 36168627]; ARHGDIA (BioGRID) [PMID 26344197]; ARID4B (BioGRID) [PMID 35831314]; ATF1 (BioGRID) [PMID 26344197]; ATF2 (BIND) [PMID 15546613]; ATG16L1 (BioGRID) [PMID 30196744]; ATP1A1 (BioGRID) [PMID 35681168]; BAP1 (BioGRID) [PMID 35446349].
PFKP interacts with BCAR3 (IntAct) [PMID 17353931]; BCL2L14 (IntAct/BioGRID) [PMID 30833792]; BMI1 (IntAct/BioGRID) [PMID 34316702]; BRCA1 (BioGRID) [PMID 26831064]; BRD4 (BioGRID) [PMID 32416067]; BRD7 (BioGRID) [PMID 30940648]; BSG (BioGRID) [PMID 34709727]; CALCOCO2 (BioGRID) [PMID 33545068]; CAVIN1 (BioGRID) [PMID 35831314]; CAVIN2 (BioGRID) [PMID 35831314]; CCDC22 (BioGRID) [PMID 26344197]; CCDC8 (BioGRID) [PMID 24711643]; CCND1 (BioGRID) [PMID 21654808]; CCNF (BioGRID) [PMID 36114006]; CD81 (BioGRID) [PMID 23463506]; CDA (BioGRID) [PMID 26344197]; CDC34 (BioGRID) [PMID 29564676]; CDC42 (BioGRID) [PMID 31871319]; CDC5L (IntAct/BioGRID) [PMID 20467437]; CDH1 (BioGRID) [PMID 25468996]; CDKN3 (BioGRID) [PMID 28675297]; CFH (BioGRID) [PMID 34943047]; CFTR (IntAct) [PMID 29924966]; CHMP4C (BioGRID) [PMID 31586073]; CIC (BioGRID) [PMID 29844126].
PFKP interacts with CIT (BioGRID) [PMID 31586073]; CLEC16A (BioGRID) [PMID 36538041]; CLEC4D (BioGRID) [PMID 34709727]; CLEC4E (BioGRID) [PMID 34709727]; COMMD4 (BioGRID) [PMID 26344197]; COPS5 (IntAct/BioGRID) [PMID 21145461]; CRYZ (BioGRID) [PMID 22863883]; CTNNB1 (BIND) [PMID 15592430, 15829968]; CTSB (BioGRID) [PMID 34709727]; CTSL (BioGRID) [PMID 34709727]; CTSS (BioGRID) [PMID 34709727]; CUL3 (IntAct/BioGRID) [PMID 21145461]; CUL7 (BioGRID) [PMID 24711643]; DDX39B (BioGRID) [PMID 35973989]; DMWD (IntAct/BioGRID) [PMID 19615732]; DNAJA1 (BioGRID) [PMID 35831314]; DNAJC7 (BioGRID) [PMID 33957083]; DNAJC9 (BioGRID) [PMID 26344197]; DPP4 (BioGRID) [PMID 34709727]; DTX2 (BioGRID) [PMID 35198878]; DUSP6 (BioGRID) [PMID 28675297]; DVL2 (BioGRID) [PMID 36398662]; DYNLL1 (HPRD) [PMID 14760703]; DYRK1A (BioGRID) [PMID 30773093]; E2F1 (BIND) [PMID 10766737, 11799067].
PFKP interacts with E2F3 (BIND) [PMID 10766737]; E2F4 (BIND) [PMID 10766737, 11799067, 15525513, 15782160]; EEF1A1 (BioGRID) [PMID 22863883, 26344197]; EEF1D (BioGRID) [PMID 35831314]; EEF1G (BioGRID) [PMID 35831314]; EFTUD2 (BioGRID) [PMID 28515276]; EGFR (BioGRID) [PMID 23956138, 24797263, 29677490]; EID1 (BioGRID) [PMID 26631746]; ELAC2 (BioGRID) [PMID 26344197]; EPHA8 (IntAct/BioGRID) [PMID 35384245]; EPRS1 (BioGRID) [PMID 22939629]; ERBB2 (IntAct/BioGRID) [PMID 35384245]; ESR1 (IntAct/BioGRID) [PMID 31527615]; ESR2 (BioGRID) [PMID 29509190]; EZH2 (BioGRID) [PMID 36517590]; FAF2 (IntAct/BioGRID) [PMID 22119785]; FBXO25 (BioGRID) [PMID 20473970]; FBXO43 (BioGRID) [PMID 34645483]; FBXO6 (BioGRID) [PMID 22268729]; FBXW7 (BioGRID) [PMID 33658012]; FGD5 (BioGRID) [PMID 33762435]; FGFR1 (IntAct/BioGRID) [PMID 35384245]; FGFR2 (IntAct/BioGRID) [PMID 35384245]; FGFR4 (IntAct/BioGRID) [PMID 35384245]; FLT1 (IntAct/BioGRID) [PMID 35384245].
PFKP interacts with FLT4 (IntAct/BioGRID) [PMID 35384245]; FN1 (IntAct/BioGRID) [PMID 19738201]; FURIN (BioGRID) [PMID 34709727]; FUS (BioGRID) [PMID 26344197]; GAB1 (BioGRID) [PMID 29677490]; GABARAPL2 (IntAct) [PMID 17353931]; GET3 (BioGRID) [PMID 35831314]; GNB2 (BioGRID) [PMID 37689310]; GPS1 (BioGRID) [PMID 35831314]; GRK6 (IntAct/BioGRID) [PMID 32707033]; GSTK1 (IntAct) [PMID 17353931]; GTF2F1 (BioGRID) [PMID 35831314]; H1-4 (BioGRID) [PMID 35831314]; HADHB (BioGRID) [PMID 35831314]; HAPSTR1 (BioGRID) [PMID 33660365]; HDAC2 (BioGRID) [PMID 30737378]; HDAC6 (BioGRID) [PMID 23703321]; HIPK4 (IntAct/BioGRID) [PMID 23602568]; HLA-B (IntAct) [PMID 17353931]; HSPA8 (BioGRID) [PMID 27684187, 32687490]; HULC (BioGRID) [PMID 32572027]; IFITM1 (BioGRID) [PMID 34709727]; IFITM3 (BioGRID) [PMID 34709727]; IFT122 (IntAct/BioGRID) [PMID 27173435]; IGF1R (IntAct/BioGRID) [PMID 35384245].
PFKP interacts with ILK (IntAct/BioGRID) [PMID 23455922]; INSR (IntAct/BioGRID) [PMID 35384245]; IPO4 (BioGRID) [PMID 35831314]; ITGA4 (BioGRID) [PMID 22623428]; JUN (BIND) [PMID 15546613, 16007074]; KAT5 (BIND/BioGRID) [PMID 15829968, 29677490]; KDF1 (BioGRID) [PMID 32239614]; KIFBP (BioGRID) [PMID 35831314]; KLF16 (IntAct/BioGRID) [PMID 35140242]; KPNB1 (BioGRID) [PMID 35831314]; LAPTM5 (BioGRID) [PMID 35842443]; LCK (BioGRID) [PMID 34079125]; LINC00632 (BioGRID) [PMID 36527092]; LMBR1L (BioGRID) [PMID 31073040]; LOXL2 (BioGRID) [PMID 31409639]; LRRK2 (IntAct) [PMID 24725412, 31046837]; LTV1 (BioGRID) [PMID 35831314]; MAP1LC3B (BioGRID) [PMID 33545068]; MAPK4 (IntAct/BioGRID) [PMID 23602568, 32707033]; MAPT (IntAct) [PMID 32812023, 35063084]; MAX (IntAct) [PMID 20195357]; MBD2 (BIND) [PMID 14633992]; MBD3 (BIND) [PMID 14633992]; MCC (IntAct/BioGRID) [PMID 17353931]; MCFD2 (BioGRID) [PMID 26344197].
PFKP interacts with MCM2 (BioGRID) [PMID 25963833]; MCM9 (BioGRID) [PMID 26300262, 26870752]; MCMBP (BioGRID) [PMID 26344197]; MECOM (BioGRID) [PMID 23858473, 30462309]; MET (IntAct/BioGRID) [PMID 35384245]; METTL13 (BioGRID) [PMID 26344197]; METTL3 (IntAct/BioGRID) [PMID 29507755]; MGST3 (IntAct/BioGRID) [PMID 29568061]; MRPS22 (BioGRID) [PMID 35831314]; MTA2 (BioGRID) [PMID 35831314]; MTHFD1 (BioGRID) [PMID 26344197]; MYC (BioGRID) [PMID 29467282, 35013218]; NAA40 (BioGRID) [PMID 33916271]; NBR1 (BioGRID) [PMID 33545068]; NELL1 (IntAct/BioGRID) [PMID 28514442, 33961781]; NFKB1 (IntAct) [PMID 25609649]; NIPSNAP2 (IntAct/BioGRID) [PMID 20562859]; NMD3 (BioGRID) [PMID 26344197]; NPEPL1 (BioGRID) [PMID 26344197]; NRF1 (BIND) [PMID 15525513]; NRP1 (BioGRID) [PMID 34709727]; NT5C2 (BioGRID) [PMID 35831314]; NTRK1 (IntAct/BioGRID) [PMID 25921289, 35384245]; NTRK3 (IntAct/BioGRID) [PMID 35384245]; NUTF2 (IntAct/BioGRID) [PMID 32296183].
PFKP interacts with OXSR1 (BioGRID) [PMID 26344197]; PARD3 (BioGRID) [PMID 18685789]; PCBP1 (BioGRID) [PMID 22863883]; PDGFRB (IntAct/BioGRID) [PMID 35384245]; PFKL (IntAct/BioGRID) [PMID 22939629, 28514442, 33961781]; PFKM (IntAct/BioGRID) [PMID 22863883, 22939629, 28514442, 29038421, 33961781]; PGRMC1 (BioGRID) [PMID 31067491]; PHAX (BioGRID) [PMID 35831314]; PIH1D1 (BioGRID) [PMID 28515276]; PIK3R1 (BioGRID) [PMID 29677490]; PKHD1 (BioGRID) [PMID 18685789]; PKM (BioGRID) [PMID 26344197]; PKN3 (IntAct/BioGRID) [PMID 32707033]; PLCG1 (BioGRID) [PMID 26344197]; PLD6 (BioGRID) [PMID 35007762]; PLEKHA4 (BioGRID) [PMID 31091453]; POLR1G (BioGRID) [PMID 34079125]; POT1 (IntAct/BioGRID) [PMID 21044950]; PPIB (BioGRID) [PMID 22863883]; PPP6R3 (BioGRID) [PMID 35831314]; PRDM16 (BioGRID) [PMID 30462309]; PRKAB1 (IntAct) [PMID 17353931]; PRKCZ (IntAct/BioGRID) [PMID 32707033]; PRKN (BioGRID) [PMID 35256949, 35509820]; PRNP (BioGRID) [PMID 36543142].
PFKP interacts with PSMG1 (BioGRID) [PMID 26344197]; PTPN6 (BioGRID) [PMID 26344197]; PYGL (BioGRID) [PMID 26344197]; RAC1 (BioGRID) [PMID 31871319]; RAF1 (IntAct/BioGRID) [PMID 32707033]; RBL2 (BIND) [PMID 15525513]; RHOA (BioGRID) [PMID 31871319]; RHOB (BioGRID) [PMID 31871319]; RHOBTB2 (BioGRID) [PMID 31871319]; RHOF (BioGRID) [PMID 31871319]; RHOH (BioGRID) [PMID 31871319]; RHOV (BioGRID) [PMID 31871319]; RIOK1 (BioGRID) [PMID 21081503]; RND2 (BioGRID) [PMID 31871319]; RNF113A (BioGRID) [PMID 35819319]; RNF123 (BioGRID) [PMID 29676528]; RNF126 (BioGRID) [PMID 26508657]; RO60 (BioGRID) [PMID 35831314]; RPL11 (BioGRID) [PMID 35831314]; RPL31 (BioGRID) [PMID 34079125]; RPLP2 (BioGRID) [PMID 35831314]; RSU1 (BioGRID) [PMID 26344197]; RUFY1 (BioGRID) [PMID 36282215]; RUVBL2 (BIND) [PMID 15829968]; RYBP (IntAct) [PMID 34316702].
PFKP interacts with SAMD9 (BioGRID) [PMID 26344197]; SENP3 (BioGRID) [PMID 26511642]; SERPINB13 (BIND) [PMID 15829968]; SETDB1 (BioGRID) [PMID 35831314]; SINHCAF (BioGRID) [PMID 22865885]; SIRT7 (BioGRID) [PMID 22586326]; SKI (BioGRID) [PMID 25670202]; SMARCB1 (IntAct) [PMID 30108113]; SNW1 (IntAct/BioGRID) [PMID 20467437, 26344197]; SOX2 (IntAct/BioGRID) [PMID 23667531]; SP7 (IntAct/BioGRID) [PMID 35140242]; SPRTN (BioGRID) [PMID 33567341]; SQSTM1 (BioGRID) [PMID 33545068]; STK38L (IntAct) [PMID 30108113]; STYK1 (IntAct/BioGRID) [PMID 35384245]; SUMO2 (BioGRID) [PMID 32786267]; SYVN1 (BioGRID) [PMID 33588886]; TAF1 (BIND) [PMID 15988478]; TAGLN (IntAct) [PMID 32774160]; TBK1 (BioGRID) [PMID 37506885]; TERF1 (IntAct/BioGRID) [PMID 21044950]; TGOLN2 (IntAct/BioGRID) [PMID 29568061]; THRAP3 (BioGRID) [PMID 35831314]; TINF2 (IntAct/BioGRID) [PMID 21044950]; TMPO (BioGRID) [PMID 22939629, 26344197].
PFKP interacts with TMPRSS11B (BioGRID) [PMID 34709727]; TMPRSS2 (BioGRID) [PMID 34709727]; TMPRSS4 (BioGRID) [PMID 34709727]; TNFRSF1B (IntAct) [PMID 14743216]; TNPO1 (BioGRID) [PMID 35831314]; TNPO2 (BioGRID) [PMID 35831314]; TOLLIP (BioGRID) [PMID 33545068]; TOP3B (BioGRID) [PMID 34709727]; TP63 (BIND) [PMID 15944736]; TRAF6 (IntAct) [PMID 17353931]; TRIM21 (BioGRID) [PMID 29038421]; TRIM25 (BioGRID) [PMID 29117863]; TRIM28 (BioGRID) [PMID 29955894]; TRIM67 (BioGRID) [PMID 36215168]; TUBA1A (IntAct/BioGRID) [PMID 29568061]; TUBA1B (BioGRID) [PMID 35831314]; TUBB4B (BioGRID) [PMID 22863883, 35831314]; TXLNA (BioGRID) [PMID 26344197]; TYRO3 (IntAct/BioGRID) [PMID 35384245]; U2SURP (BioGRID) [PMID 35831314]; UBA6 (BioGRID) [PMID 26344197]; UBC (BioGRID) [PMID 27182664]; USP11 (BioGRID) [PMID 33567341]; VAT1 (BioGRID) [PMID 22863883]; VCAM1 (IntAct) [PMID 22623428].
PFKP interacts with VHL (BioGRID) [PMID 35205757]; VIRMA (BioGRID) [PMID 29507755]; VPS33A (BioGRID) [PMID 29778605]; WAPL (BioGRID) [PMID 31010829]; WDR19 (IntAct/BioGRID) [PMID 27173435]; WIPI2 (IntAct/BioGRID) [PMID 20562859]; WNK1 (IntAct/BioGRID) [PMID 21988832]; XRCC4 (BioGRID) [PMID 35831314]; YAP1 (BioGRID) [PMID 25796446]; YWHAG (IntAct/BioGRID) [PMID 36931259]; YWHAQ (IntAct/BioGRID) [PMID 36931259]; YWHAZ (IntAct) [PMID 15161933]; ZBTB38 (BioGRID) [PMID 29490077]; ZBTB7A (BioGRID) [PMID 26446488]; ZDHHC5 (IntAct) [PMID 31402609].